# HARA

Organism: Homo sapiens
Source: Enrichr library DepMap CRISPR GeneDependency CellLines 2023
Set type: genes whose CRISPR knockout reduces the fitness of a cancer cell line
Resource: https://depmap.org/

Genes (522):
SLC25A38, SDHB, POT1, TFAP4, SLC2A1, BET1, NDUFA3, EED, TADA3, PTDSS1, REXO2, RPL6, UQCRB, FDX1, TEFM, PPP6C, DDX28, KRT8, H4C4, PAMR1, HSD17B10, H4C5, G6PD, FKBP1A, IBA57,
GPATCH1, IWS1, TADA2A, MRPL46, DOT1L, CPOX, MRPL58, PCNT, ZNF593, PPIH, NDUFA6, VPS53, CD44, NRDC, SETDB1, RPUSD3, RPL7L1, FJX1, TWNK, TSC2, KLF5, MIOS, OST4, NDUFA2, YME1L1,
KIF14, UBE2Z, SMG1, UXS1, TIMMDC1, CMIP, MED10, ICMT, CLK2, YPEL1, EIF1AY, IPO4, RCC1L, RRAGA, ATP5MG, NDUFC1, MBTD1, MRPS28, INTS4, CDIN1, GPI, GOLGA8M, COX11, PRDM10, BIRC6,
GRAP, RARS2, JMJD6, MRPL13, LCE2C, RIF1, HSD17B12, DDX1, NSUN4, PHF12, SPTSSA, SLC7A1, PNKP, NDUFS3, STAG2, CEBPD, CDC25A, DNAJB6, ADSS2, IREB2, SLC3A2, CS, TADA2B, LIAS, FRG2C,
HARS2, H3C4, ADAT3, TSC1, HUS1, TP63, SDHAF2, BRCA2, COX5B, TOR2A, TEN1, MRPS25, PITRM1, FOXO3, CLPB, FOSL1, SOWAHC, CD151, GCSH, ARFGEF1, TIMM50, FIS1, RPRD1B, KRTAP10-9, DARS2,
BCAR1, ZC3H13, PSMG1, LAMTOR4, MED25, SIGLEC11, AHCYL1, GFM2, H2BC17, LCE1F, GET4, DHODH, MRPL12, EDC4, EPOP, RPL13A, MRPS2, PNISR, TPRKB, UQCRQ, CHD8, PCM1, WDR36, SLC35B2, GOLGA6B,
FBXL12, SP1, TXNDC17, SLC16A1, HEXIM1, RNF168, OR7C2, BTAF1, CNOT9, PARL, ATP5PO, SEPSECS, TUBG2, RABIF, FZR1, LRRC37A2, MED19, HOXD13, HIGD2A, ARPC2, MRPL23, MRPL17, PARS2, MRPL44, FBLIM1,
POLE3, PYURF, KRTAP4-3, MRE11, ASCC3, NDUFB8, MT2A, MRPL16, MED15, TAFAZZIN, RPL15, COX6B1, VPS52, COQ2, RNF41, OR7G2, UBE2H, DHX40, RNASEK, CD2BP2, UBR5, ANKRD52, KRTAP5-1, MRPL3, H2BC26,
GID8, HEMK2, COA5, COG6, LENG1, MYBL2, TRIM28, NASP, EEF1A1, H2BC14, MRPL24, PEX11B, COMMD9, AGAP9, YWHAZ, NDUFAF4, CEP97, KEAP1, KRTAP21-1, RTTN, ATP6V0E1, DLST, DHX35, SLC1A2, RPIA,
SV2A, EIF5AL1, KDM8, TXNRD1, DPY30, MED24, OTUD5, PI4KB, FARS2, PARN, FPGS, LEMD2, GART, TRMT10C, CYC1, AMBRA1, TIMM8A, NDUFA13, SUMO2, COX10, NME6, SNRPD3, USP18, LARS2, LARP1,
CDK8, PRKRIP1, WDR70, DNAJC19, TECR, KATNB1, SOS1, H3-3B, SAP130, VPS45, XYLT2, ITGB1, RHOA, SCG5, C9orf78, MIPEP, SCYL1, DROSHA, DPH6, MRPS6, USP17L13, ACACA, NKAPD1, CWC25, PDCD6IP,
CCDC144A, VEZT, ARF1, C1QBP, CEP55, RSAD1, ATXN7L3, SNRPA, BRAP, ZNF143, ERBB2, MRPS18B, VPS4A, SKIC3, ZNF486, GET1, CTDNEP1, MTFMT, ANKRD11, CUL2, ENO1, NONO, EXT1, RPL21, SKIC2,
RBBP7, ATP5ME, E2F4, TIPRL, DCP2, EDF1, TAF1D, IMPDH2, NDUFS2, PMVK, HNRNPA2B1, ODR4, EHMT2, COA7, NFRKB, LGALS9, EIF3L, CSH2, DCAF15, SFTA2, OR1E2, CKS2, RAPGEF1, CIT, WDR26,
RAB10, ZMYND8, COG2, COX18, RPL23A, FOXL2, KMT2A, RRN3, NPM1, SUZ12, TMX2, CXADR, C1D, UFC1, NAA35, ALG10B, EAF1, MRPL18, RRAGC, MED23, HNRNPA1L2, DMAC1, FAM50A, RBSN, CDK6,
ATIC, GCN1, PFAS, MCMBP, CCNC, NFYA, C18ORF21, AARS2, KCNJ9, XRCC2, PGP, NIPBL, MAPK14, LRRC4C, METTL17, HECTD1, IMMT, SLC39A10, H3C11, NDUFB6, AVEN, HIKESHI, STXBP3, MDH2, UFM1,
HK2, UAP1, VPS26A, TMEM242, AURKAIP1, ZNF580, PTMS, MRPL54, RFC1, TIPARP, NR2C2AP, TKT, SPRR1B, MT1A, NDUFB1, NAMPT, UBA5, RPS2, GMNN, TSC22D2, ADAMTSL4, GLRX5, PTAR1, NDUFB11, APC,
PDHX, COX6C, RRP36, UFL1, ZFC3H1, PMM2, CFAP410, WWTR1, CYB5B, ZNF236, MAEA, NDUFA9, EARS2, BCS1L, OR4D1, CTC1, SNAP29, RAB7A, COG4, SMARCA4, MRPL9, AMY2A, KRTAP17-1, RNF40, SNRNP48,
COXFA4, RILP, AIFM1, MRPS27, MEN1, TSLIG3B, ZNF217, IDH3A, MRPS7, COASY, MRPL28, WDR4, TMEM167A, MTRF1L, POLR1G, MRPS15, TTLL5, OR10H1, PTK2, ANKRD49, RPSA, HNRNPA1, MRPL14, METTL1, CLUH,
HSP90AA1, EMC4, UBA6, KRTAP5-3, MICOS10, POLR2M, RPL35A, SEPHS2, FCGR1A, RFK, RPS10, MRPS31, LCMT1, ISCA1, EFNA3, VPS29, FAF2, PQBP1, ILK, FADD, MAP3K11, TDP2, NDUFS1, MED16, MARCHF5,
RNASEH2C, UMPS, MRPS30, MRPL50, RBFA, RPL36A, CXXC1, WARS2, NDUFB4, MMACHC, ARID2, FDFT1, NAA30, TEKT4, MED7, POLG, PIK3CA, OR4N2, VPS16, SCO1, LENG8, STX4, MTHFD1, STN1, ERAL1,
ABHD11, H2AC7, DNAJC13, LCE3A, PALB2, TNPO1, COX4I1, MEAF6, CD276, PRAMEF18, DRAP1, H2AC25, HLA-A, HAT1, SLC4A7, TIMM17A, ATAD3A, MPHOSPH8, ERBB3, PKN2, TGFBRAP1, NDUFA8
